GMFB
Homo sapiens, Harmonizome dataset Pathway Commons Protein-Protein Interactions

glia maturation factor, beta.  (NCBI Entrez Gene Database, 2764)

Link: http://www.ncbi.nlm.nih.gov/gene/2764
Set type: interacting protein
Association: protein-protein associations from low-throughput or high-throughput protein-protein interaction data
Measurement: association by data aggregation

Genes (226):
ABLIM1, ABLIM3, ACTC1, ACTG1, ACTG2, ACTN1, ACTN4, ACTR2, ACTR3, ANXA2, ANXA6, AP2A1, AP2B1, AP2M1, AP2S1, ARPC1A, ARPC2, ARPC3, ARPC4, ARPC5, ATAD3A, ATP5F1A, BCLAF1, CAMK2D, CAPZB,
CBLB, CBR1, CCM2L, CD59, CFL1, CFL2, CORO1B, CORO1C, CSNK2A1, CTTN, DAPK3, DBN1, DDX39B, DDX5, DDX6, DHX9, DLD, DLST, DNAJA2, DST, DUT, DYNLL1, EEF1A1, EEF1G, EEF2,
EGFR, EIF4A1, EIF4A3, ELAVL1, EPPK1, FLII, FLNA, FLNB, FSCN1, GRB2, GRWD1, GSN, GSTM1, GSTM3, GSTP1, H2AC19, H2BC9, H3C2, H4C6, HADHB, HNRNPA1, HNRNPA2B1, HNRNPF, HNRNPH1, HNRNPH2,
HNRNPK, HNRNPU, HSP90AB1, HSPA1L, HSPA5, HSPA8, HSPB1, HSPD1, HTRA1, IKBKE, ILF3, IMPDH2, IPO7, IQGAP1, ITPR3, KRT17, KRT18, KRT7, KRT8, LIMA1, LMNA, LMO7, LRRFIP2, LUC7L2, LUZP1,
MAPK1, MAPK14, MAPK3, MATR3, MPRIP, MYH10, MYH14, MYH9, MYL12A, MYL6, MYO18A, MYO1A, MYO1B, MYO1C, MYO3B, MYO6, NEXN, NONO, NPM1, NUCLEOLIN, PABPC1, PAWR, PCMT1, PDCD6, PDLIM7,
PHGDH, PKM, PLEC, PLS3, PPIA, PPP1CB, PPP1R12A, PPP1R9B, PPP3CA, PPP6R3, PRDX1, PRKACA, PRKCA, PRKDC, PRMT5, PTBP1, PTPN11, RACGAP1, RAI14, RBBP7, RCC2, RPL10, RPL12, RPL18, RPL18A,
RPL21, RPL23, RPL23A, RPL24, RPL26, RPL27, RPL27A, RPL3, RPL30, RPL31, RPL35A, RPL36, RPL4, RPL7, RPLP2, RPS11, RPS13, RPS14, RPS15A, RPS16, RPS18, RPS20, RPS23, RPS25, RPS26,
RPS28, RPS3, RPS3A, RPS5, RPS6KA1, RPS8, RPS9, RUVBL1, RUVBL2, S100A6, SAFB2, SCIN, SERPINH1, SHC1, SHMT2, SLC25A3, SLC25A4, SMARCA5, SMU1, SNRPD2, SOS1, SPECC1, SPECC1L, SPTAN1, SPTBN1,
SRP14, SRP9, SRSF10, SSBP1, SVIL, SYNPO, TAOK2, THRAP3, TMOD3, TPM1, TPM2, TRAF6, TUBA1B, TUBA4A, TUBB, TUBB3, TUBB4B, TUFM, UACA, UBB, UBC, UGDH, VAV2, VAV3, WDR1,
XRCC6
